Organism: Drosophila melanogaster
Source: TFLink, small-scale evidence

Targets (9):
- Dll (Distal-less): electrophoretic mobility shift assay [REDfly]; PMID 20965965, 18194655
- dpp (decapentaplegic): electrophoretic mobility shift assay,surface plasmon resonance [REDfly]; PMID 17206277, 20965965, 18068697
- hry (hairy): electrophoretic mobility shift assay [REDfly]; PMID 15128656, 20965965
- lab (labial): DNase I footprinting,chromatin immunoprecipitation assay,inferred by curator [GTRD,ORegAnno,REDfly]; PMID 20965965, 11080162, 27924024, 26578589
- nkd (naked cuticle): electrophoretic mobility shift assay [REDfly]; PMID 20965965, 23250215
- rpr (reaper): chromatin immunoprecipitation assay,electrophoretic mobility shift assay [GTRD,REDfly]; electrophoretic mobility shift assay [REDfly]; PMID 19282966, 27924024, 20965965
- salm (spalt major): electrophoretic mobility shift assay [REDfly]; PMID 15079076, 20965965
- tld (tolloid): electrophoretic mobility shift assay [REDfly]; PMID 20965965, 11159907
- zen (zerknullt): DNase I footprinting,inferred by curator [ORegAnno,REDfly]; PMID 20965965, 26578589, 11159914

Transcription factor: brk (brinker)
